# 16104048-Table3

Organism: Homo sapiens
Source: Harmonizome dataset GeneSigDB Published Gene Signatures
Set type: PubMedID
Association: gene-PubMedID associations by PubMedID of publication reporting gene signature
Measurement: association by data aggregation

Genes (24):
WHRN ALDOB AMBP TF ADH1A PHYH ALB APOC1 PZP UQCRC1 CHST12 TTR SERPINA1 HPD TNK1 APOA2 CYP2E1 MAN2B1 PHTF1 MAPK14 ABTB3 SLC25A19 C3 THRSP

Study: PMID:16104048
Link: http://genesigdb.org/genesigdb/signaturedetail.jsp?signatureId=16104048-Table3
